Transcription factor: Pou2f3 (POU domain, class 2, transcription factor 3)
Species: Mus musculus
Database: UniBind robust binding sites
Method: ChIP-seq peaks with a well-placed motif match, within 1000 bases of a transcription start site; from most of the collection's experiments

Genes with a site, most supported first (1872):
Gm37329, Gm17100, St18, Pcmtd1, ENSMUSG00000097797, ENSMUSG00000103067, Ncoa2, Xkr9, ENSMUSG00000095853, Terf1, Gm28095, Ly96, Gm10222, Gm28439, Gm28437, Gm28438, Phf3, Mir5103, ENSMUSG00000102336, Imp4, Vma22, Ptpn18, Lman2l, Cnnm4, Unc50,
Coa5, Mrpl30, Mitd1, Tmem182, ENSMUSG00000104199, ENSMUSG00000094497, Nck2, Poglut2, Bivm, Nabp1, Gm29453, ENSMUSG00000099135, Gm8419, Nab1, Gm37242, Rftn2, ENSMUSG00000097649, Bzw1, Als2, Gm29596, Cmklr2, Fastkd2, Mdh1b, Klf7, Fzd5,
Map2, Kansl1l, ENSMUSG00000093843, Xrcc5, Smarcal1, Gm37931, Ctdsp1, Stk11ip, Mir6352, Gm28995, Farsb, Acsl3, Utp14b, Ap1s3, A630001G21Rik, Cab39, Gm38365, Per2, Asb1, Rnpepl1, 5033417F24Rik, Pask, Ppp1r7, Ano7, Farp2,
Stk25, Gm28536, Clasp1, Rnu4atac, ENSMUSG00000107722, Actr3, Rab3gap1, Ubxn4, Zp3r, AA986860, Nucks1, Ppp1r15b, Gm26616, Adipor1, Rabif, Elf3, Tmem9, ENSMUSG00000104291, Ptprc, Rgs13, Pla2g4a, ENSMUSG00000100954, Gm29282, Ier5, Mrps14,
Prdx6, Suco, Pigc, Gm38304, Prrc2c, Gorab, Ccdc181, Atp1b1, Pou2f1, Gm26665, Mgst3, Alyref2, ENSMUSG00000091993, ENSMUSG00000094668, Pea15a, Igsf8, Chml, Gm26801, Gm16585, Hnrnpu, Drc8, Ahctf1, ENSMUSG00000073486, ENSMUSG00000085563, Dusp10,
1700056E22Rik, Gm52958, Gm37929, Slc30a1, 1700034H15Rik, A130010J15Rik, Gm37027, Cd46, Plekhg1, Shprh, Adat2, Pex3, Aig1, Hivep2, Gm48845, Gm47760, Nhsl1, Tnfaip3, Slc18b1, Med23, Ncoa7, Tspyl1, ENSMUSG00000046463, Marcks, ENSMUSG00000097742,
Traf3ip2, Gm16364, ENSMUSG00000065870, Snord3a, Fig4, Ak9, Zbtb24, Cep57l1, Sesn1, Sec63, Scml4, Bend3, ENSMUSG00000111377, Ascc3, Gopc, Mcm9, Ranbp2, Mcu, ENSMUSG00000071280, Tysnd1, Hnrnph3, Pbld2, Egr2, Arid5b, Cabcoco1,
Cdk1, Ank3, Dip2a, Pcnt, Cfap410, Pwp2, Rrp1, Pdxk, Cdc34, Med16, ENSMUSG00000095023, Tmem259, ENSMUSG00000095615, Sbno2, ENSMUSG00000083808, Sgta, Cactin, Hmg20b, Zfp873, Gm18556, AU041133, Pwp1, Washc3, Nr1h4, Ikbip,
Apaf1, Slc25a3, Lta4h, ENSMUSG00000090159, Gm16155, Gm24433, Poc1b, Pawr, Tmem19, Myrfl, Cpsf6, ENSMUSG00000104443, ENSMUSG00000098162, Avil, Tspan31, A730063M14Rik, Gm23664, Mars1, ENSMUSG00000098057, ENSMUSG00000040195, ENSMUSG00000087163, Stat2, Cs, Ikzf4, Dnajc14,
Tmem198b, Ormdl2, Sarnp, Inpp5j, ENSMUSG00000087291, Zmat5, Uqcr10, Rasl10a, Ewsr1, Rhbdd3, Polm, Ogdh, Zmiz2, Ppia, H2az2, Fbxo48, Eldr, Plek, Ppp3r1, Etaa1, ENSMUSG00000086468, Spred2, Actr2, Sertad2, Aftph,
ENSMUSG00000096061, Ugp2, Gm12043, Ehbp1, Ahsa2, 1700030C12Rik, Gm47279, Bcl11a, Gm12094, Gm12105, Snrnp25, Slu7, Zfp62, Ltc4s, Gm26542, Hnrnph1, Rapgef6, G3bp1, Gm24582, Sh3bp5l, Zfp672, Or2t47, Trim17, H2ac25, H2bc26,
ENSMUSG00000106175, Guk1, ENSMUSG00000098349, Specc1, Zswim7, Ttc19, Gm12276, Gm12949, Ubb, ENSMUSG00000087120, Hs3st3b1, Zkscan6, Tmem238l, Stx8, Cfap52, Snord118, Per1, Kcnab3, Wrap53, Atp1b2, Zbtb4, Chrnb1, Nlgn2, Tmem256, Cldn7,
Slc16a13, Slc25a11, Rnf167, Spag7, Gm12320, Dhx33, ENSMUSG00000105756, Cluh, Mir22hg, Vps53, Gm12341, Pipox, Tmem97, Nlk, ENSMUSG00000064856, AA465934, Hnf1b, Dusp14, Znhit3, Usp32, Ppm1d, Mir21a, Dhx40, Gdpd1, Gm11479,
Trim37, Gm11491, ENSMUSG00000096205, ENSMUSG00000099291, ENSMUSG00000104856, Coil, Pctp, Fam117a, Gm11521, ENSMUSG00000085578, 4833417C18Rik, Gm11534, Sp2, ENSMUSG00000084936, Kpnb1, Mrpl45, ENSMUSG00000085586, ENSMUSG00000093004, Psmb3, Mien1, Thra, Krt222, Krt25, Krt10, Krt23,
Jup, Odad4, Atp6v0a1, ENSMUSG00000064702, ENSMUSG00000065251, ENSMUSG00000065944, Ubtf, Grn, Hexim2, Nsf, Arf2, Cdc27, Myl4, Mettl2, Map3k3, Mir3064, Prkca, Rpl38, Cdr2l, Llgl2, Recql5, Sap30bp, H3f3b, Mrpl38, Jmjd6,
Mettl23, Mfsd11, Srsf2, Cyth1, Cbx4, ENSMUSG00000043993, Dcxr, Fasn, Rab40b, Rab10os, Itsn2, Gm3625, Ttc32, Gm36495, Rock2, Odc1, Gm22748, Pik3cg, Gm47928, Atxn7l1, Tspan13, Agmo, Arl4a, Arl4aos, Dock4,
Zfp277, G2e3, Scfd1, ENSMUSG00000064489, Mia2, Klhl28, Togaram1, Gm48653, Hspa2, 4930426I24Rik, Rad51b, Zfyve26, Dpf3, Isca2, Npc2, Eif2b2, Acyp1, Nek9, Ttll5, Erg28, Gm25486, Gm48296, Calm1, Gm10432, Rps6ka5,
ENSMUSG00000113817, Ddx24, Gm47267, Gskip, ENSMUSG00000113396, Ppp2r5c, Gm19605, Gm40578, Mark3, 2810029C07Rik, Zfyve21, Xrcc3, Nudt14, ENSMUSG00000102678, Zfp386, Sp4, Gdi2, Tasor2, Calml3, Gm46401, Gm30239, Ggps1, Arid4b, Cdk13, Stard3nl,
Gm42683, Trim27, H2ac14-ps, ENSMUSG00000105238, H2bc14, H4c11, H2bc22, H2ac22, ENSMUSG00000106281, Prss16, H2bc12, H2ac12, ENSMUSG00000104608, H2bc11, H2ac11, ENSMUSG00000105433, ENSMUSG00000113440, ENSMUSG00000104750, H3c7, H2bc9, H3c6, H2bc8, H2ac8, ENSMUSG00000104771, H2bc7,
H2ac7, ENSMUSG00000105924, H3c4, H2bc4, H2ac6, ENSMUSG00000104997, H4c3, H2bc3, H2ac5-ps, ENSMUSG00000106595, H2ac4, ENSMUSG00000106203, H4c1, H3c1, BC005537, Sox4, E2f3, Ripk1, Serpinb6a, Psmg4, Gm48629, Gm48703, ENSMUSG00000100760, Gm49350, Gcnt2,
ENSMUSG00000114662, Mak, Nedd9, Gm26877, A330076C08Rik, Gm27036, 1700029N11Rik, Mylip, 5033430I15Rik, Atxn1, Mirlet7d, Iars1, Cks2, Gadd45g, Sptlc1, Kif27, Isca1, ENSMUSG00000089875, Zfp1008, ENSMUSG00000095020, Cdc14b, Zfp273, Arsk, Skic3, Cetn3,
ENSMUSG00000097793, Gm55122, Msh3, Dhfr, Enc1, ENSMUSG00000114348, Mccc2, Gm29341, Cd180, Trappc13, Trim23, Shld3, Cwc27, Srek1ip1, Pde4d, Rab3c, Gm15288, Gm37907, Mocs2, Mrps30, ENSMUSG00000097411, Rpp14, Il3ra, Thrb, ENSMUSG00000084722,
Rpl15, Nkiras1, ENSMUSG00000114937, ENSMUSG00000114288, Wapl, ENSMUSG00000115007, A930038B10Rik, Ghitm, Cgrrf1, ENSMUSG00000061510, Mapk1ip1l, ENSMUSG00000114977, Dlgap5, Parp2, Rpph1, Mettl17, Hnrnpc, Tox4, Rab2b, Trdv4, Dad1, Abhd4, Il25, Cpap, Mphosph8,
Btf3-ps18, Pspc1, Eef1akmt1, 1700039M10Rik, Xpo4, Sap18, Mir3077, Mtmr6, Ints6, Fam167a, Esco2, Dpysl2, Gm5464, Ebf2, Kctd9, Cdca2, Slc39a14, Xpo7, Gm49293, Lpar6, Tsc22d1, Dgkh, Elf1, Gm41230, ENSMUSG00000115821,
Gm34589, Mir5130, Kctd12, Mbnl2, Pcca, Gm54621, Fyb1, Rictor, Nipbl, Mtmr12, ENSMUSG00000115355, Gm5468, Ropn1l, Gm49208, Rpl30, ENSMUSG00000115685, ENSMUSG00000115345, Rgs22, Ywhaz, Gm10384, Zfp706, Grhl2, Gm16136, Rrm2b, ENSMUSG00000115249,
Eif3e, Ebag9, Rad21, Zhx2, Tbc1d31, Mafa, Gsdmd, Catsperq, Adck5, Slc33a2, Tst, Mpst, Rac2, Gm36738, Card10, Pla2g6, ENSMUSG00000106626, Srebf2, Gm49502, Smdt1, Poldip3, Rnu12, Pnpla3, Mir6392, Gtse1,
Zbed4, Chkb, ENSMUSG00000079242, Gm44502, ENSMUSG00000092978, Tuba1c, Troap, Gm34284, ENSMUSG00000090500, ENSMUSG00000115856, Gm49495, Gm20564, Pou6f1, Gm49492, Zfp263, Ubald1, Rogdi, Hapstr1, Nubp1, Dexi, Rmi2, Mpv17l, ENSMUSG00000089207, Cep20, Mzt2,
Pkp2, Mapk1, Pi4ka, 2510002D24Rik, Gm28539, Liph, Senp2, Etv5, Rtp4, Bcl6, Gm37419, Nrros, Kalrn, Polq, ENSMUSG00000095395, ENSMUSG00000105863, B4galt4, 4932412D23Rik, Gm15713, Ccdc191, Qtrt2, Cd47, Nfkbiz, Gm20942, Gbe1,
Mir99ahg, Tiam1, Synj1, Son, Itsn1, Cryzl1, Runx1, Morc3, ENSMUSG00000116927, ENSMUSG00000117289, Gm49907, Scaf8, Gm26622, Sft2d1, 4930506C21Rik, Gm49987, T2, Sod2, Dll1, ENSMUSG00000116934, ENSMUSG00000096849, Riok2, Gm53028, Lnpep, Zfp51,
Gm49691, Zfp53, Zfp52, 9330136K24Rik, Ccnf, Rnps1, D330041H03Rik, E4f1, Rab26, ENSMUSG00000117423, Zfp598, Mapk8ip3, Jpt2, Uqcc4, Ube2i, Chtf18, Rpusd1, Ciao3, Gm50275, Crebrf, Cuta, Itpr3, Uqcc2, Hmga1, Gm49774,
Ilrun, Fkbp5, Pim1, Gm26885, Akap8, Akap8l, Cyp4f39, Zfp763, Zfp101, Marchf2, Rab11b, ENSMUSG00000090952, Cfb, Prrc2a, Gm17705, Flot1, Mdc1, Atat1, Mrps18b, Ppp1r10, Trim26, Trim40, Trim31, Gm49830, Cenpq,
Mmut, Enpp4, Srf, Gm45330, Sult1c2-ps1, Uhrf1, Pspn, Vav1, Fer, Myl12b, Spdya, Wdr43, ENSMUSG00000117637, Lclat1, Xdh, Yipf4, Heatr5b, Gpatch11, Cebpzos, ENSMUSG00000117446, Gm19696, Ppm1b, 1110020A21Rik, Prkce, Mcfd2,
Msh6, ENSMUSG00000088480, ENSMUSG00000094334, Mpp7, Riok3, Dsc2, Mapre2, ENSMUSG00000086287, Pik3c3, Wdr33, Myo7b, Bin1, Brd8, Kif20a, Cdc23, Cdc25c, ENSMUSG00000097755, Paip2, Gm50163, Gm41693, Ankhd1, Zmat2, ENSMUSG00000065145, Dcp2, Dmxl1,
Gramd2b, Grpel2, 1500015A07Rik, Txnl1, Wdr7, Onecut2, Nedd4l, Gm15958, Tcf4, Poli, Gm26438, Smad2, Ier3ip1, ENSMUSG00000117732, Atp5f1a, Haus1, Adnp2, Hsbp1l1, Cyb5a, Timm21, Fbxo15, Tmx3, Gm45871, Ndufs8, Rbm4,
Mrpl11, Brms1, Map3k11, Pcnx3, Malat1, ENSMUSG00000098462, Ppp2r5b, Ehd1, Gm14963, Esrra, Stip1, Macrod1, Mark2, ENSMUSG00000099923, Stx5a, Tex54, Snora57, 1810009A15Rik, Mir5136, Gm49416, Mta2, ENSMUSG00000114220, Tut1, ENSMUSG00000064032, Ccdc86,
Or4d10b, Dtx4, Gm4952, Zfp91, Lpxn, Gm44505, Psat1, ENSMUSG00000118047, Klf9, Zng1, Cd274, ENSMUSG00000117964, A1cf, Minpp1, Gm54639, Pten, Acta2, ENSMUSG00000117990, Tnks2, Cpeb3, Sorbs1, Ccnj, Blnk, Lcor, Arhgap19,
Frat1, Mms19, Ubtd1, Got1, Slc25a28, BC037704, Cutc, Cox15, Sec31b, Ldb1, Pcgf6, Gm50339, Slk, Mxi1, 4833407H14Rik, Dusp5, Gm50394, Tcf7l2, Ablim1, Gm50270, Prdx3, Zfp950, Rpp38, Frmd4a, Sephs1,
Skida1, ENSMUSG00000065644, ENSMUSG00000098575, Pdss1, ENSMUSG00000069136, Pnpla7, Mrpl41, Entpd8, Nrarp, Tubb4b, Sec16a, 0610009E02Rik, Cacfd1, ENSMUSG00000078061, Gfi1b, Ier5l, Pip5kl1, ENSMUSG00000075405, Ttc16, Ptrh1, Slc2a8, Hspa5, Rabepk, Rab14, Rc3h2,
Mmadhc, Gm13483, Gm13484, Rnd3, ENSMUSG00000084938, 4930555B11Rik, Gpd2, ENSMUSG00000054181, Gm13572, Baz2b, Marchf7, Ly75, Itgb6, Scn3a, Tlk1, Slc25a12, Sp3os, Gm14463, ENSMUSG00000081801, Ctnnd1, Timm10, Gm13715, Ambra1, Phf21a, Accs,
Hsd17b12, Ttc17, Ehf, Abtb2, Cstf3, Pax6, ENSMUSG00000083425, Lgr4, Bbox1, Or4f7, Plcb2, Ivd, Nusap1, Oip5, AV039307, Ttbk2, Serf2, Hypk, Serinc4, Duoxa2, Duox2, Slc28a2, Dtwd1, Fam227b, Mtln,
ENSMUSG00000085485, Snrpb, Ptpra, Adissp, ENSMUSG00000087405, Mavs, Pank2, Prnp, Prn, Tmem230, Pcna, ENSMUSG00000087377, Otor, Dstn, Dtd1, Ralgapa2, Zfp120, Zfp937, Hck, Pxmp4, Ahcy, ENSMUSG00000109877, Trp53inp2, Ctnnbl1, Sack1d,
Top1, Chd6, Gm45447, Stk4, Sys1, Gm14302, Gm20458, Zswim1, ENSMUSG00000085274, Zmynd8, Cse1l, Pard6b, Mocs3, Dpm1, ENSMUSG00000093752, Zfp217, Cables2, Slco4a1, Gid8, Dido1, Uckl1, Prpf6, Pex2, Hey1, Zbtb10,
Ythdf3, ENSMUSG00000082766, Hltf, Naaladl2, Tnfsf10, Pld1, Rpl22l1, ENSMUSG00000103827, Prkci, Actl6a, Acad9, Ccna2, Larp1b, Gm37170, ENSMUSG00000102510, Gm2447, Supt20, Dclk1, Tsc22d2, Sucnr1, Ssr3, ENSMUSG00000048916, Mir8120, Ift80, Smc4,
Arl14, Gm17836, Pdcd10, Serpini1, Tmem131l, ENSMUSG00000085625, Glt28d2, Gm37240, ENSMUSG00000106508, Mrpl24, Mettl25b, Isg20l2, ENSMUSG00000097280, Cct3, Tsacc, Slc25a44, Arhgef2, Zbtb7b, Gm15417, Gatad2b, ENSMUSG00000105350, Tuft1, ENSMUSG00000085250, Rfx5, Pi4kb,
Psmd4, Pip5k1a, H2bc21, H2ac20, Gm15444, ENSMUSG00000106431, Gm42743, Gm20628, H2bc18, ENSMUSG00000087610, Bcl9, Prkab2, Pde4dip, Gm43024, Csde1, ENSMUSG00000104973, Kcnd3os, Gm43070, Eps8l3, ENSMUSG00000088185, Gm43435, Prpf38b, Sass6, Trmt13, Gm42928,
Gm42929, A530020G20Rik, Abca4, Gm43569, Gm42994, Mettl14, Gm43354, Gm43652, Egf, Cfi, Col25a1, Ostc, Gm42822, 0610031O16Rik, Adh1, Gm43802, Selenof, Sh3glb1, Clca3a2, Znhit6, Bcl10, ENSMUSG00000048652, Fubp1, Dnajb4, Srsf11,
Lrrc40, Gm43362, Depdc1a, Lyn, Sdcbp, Tmem67, Rbm12b2, Runx1t1, Cpne3, Pnisr, Coq3, Fbxl4, Casp8ap2, Pm20d2, Rngtt, Gm11934, Akirin2, Smu1, Nfx1, Ubap2, Dcaf12, Kif24, Nudt2, Atosb, ENSMUSG00000096974,
Tln1, Creb3, Gne, ENSMUSG00000080850, Slc31a1, Fkbp15, Alad, Lurap1l, Ccdc171, Haus6, Mllt3, ENSMUSG00000085835, ENSMUSG00000084939, Cyp2j6, ENSMUSG00000085710, Usp1, Dhcr24, Pars2, Cyb5rl, Mrpl37, Nrdc, Osbpl9, Nsun4, Gpbp1l1, Tesk2,
ENSMUSG00000095676, Kdm4a, 2610528J11Rik, Tmem125, Slc2a1, Hivep3, Nfyc, Stk40, Ago1, Sfpq, Trim62, Yars1, S100pbp, Ccdc28b, Tmem39b, 1700003M07Rik, Epb41, ENSMUSG00000070717, ENSMUSG00000080597, ENSMUSG00000077323, Gm28872, Wasf2, Gm12982, ENSMUSG00000085002, Id3,
Usp48, Ddost, Ubr4, Aldh4a1, Rcc2, Gm13074, Slc25a34, Miip, Fv1, Mtor, Gm13065, Errfi1, 1700045H11Rik, Camta1, Espn, Kcnab2, Nphp4, Pank4, Nadk, Mib2, Atad3a, Atad3aos, Gatad1, Wdr46-ps, Dbf4,
Slc25a40, Abcb1a, ENSMUSG00000114430, Psmc2, Dnajc2, ENSMUSG00000106269, Nup42, Slc4a2, Nub1, Rheb, Selenoi, Agbl5, Ppm1g, Ift172, Gm43809, Fosl2, Depdc5, Uvssa, Nsd2, Nelfa, Mxd4, Tada2b, Cfap184, Tbc1d14, Wfs1,
Wdr1, Cpeb2, Lcorl, ENSMUSG00000105459, Gm43092, Gm43721, Gm43837, N4bp2, ENSMUSG00000106978, Gm43775, Gm42737, Aasdh, Ppat, Paics, ENSMUSG00000085858, Gm16054, Sult1d1, Dck, Shroom3, Mrpl1, Lin54, Coq2, Mrps18c, Helq, Gm43511,
Gm43333, Scpppq1, Zfp644, Gm28039, Rpl5, Ccdc18, Tmed5, Tmem175, Gak, Crlf2, Mmab, Mvk, Gltp, Oasl1, Gm13822, Triap1, Gatc, ENSMUSG00000094377, ENSMUSG00000096243, Gm14508, Taok3, Plbd2, Drc10, Tpcn1, Oas1c,
Oas1b, Acad12, Sh2b3, Arpc3, Rnf34, Kdm2b, Orai1, ENSMUSG00000106555, Zcchc8, Kntc1, Rsrc2, Denr, Cdk2ap1, Atp6v0a2, Dhx37, Gm43752, Sfswap, ENSMUSG00000104873, Mrps17, Psph, Cct6a, Crcp, Asl, Rabgef1, Tmem248,
Gm6598, Tyw1, ENSMUSG00000084392, Abhd11, Mlxipl, Fzd9, Ift22, Epo, Gnb2, Mospd3, ENSMUSG00000105408, ENSMUSG00000029720, Fbxo24, Lrch4, Ap4m1, Mcm7, Lamtor4, Snx8, Ttyh3, Actb, Arpc1a, Zkscan5, Rnf6, Pdx1, Plut,
Gm42791, 5930430L01Rik, Hmgb1, Hsph1, Hepacam2, Casd1, Lsm8, ENSMUSG00000106874, Ndufa5, Asb15, Tmem229a, Snd1, Spmip1, Strip2, ENSMUSG00000107012, Zc3hc1, Gm22321, Zc3hav1, Gm42962, Gm43887, Rny1, Lrrc61, Osbpl3, Hnrnpa2b1, Cbx3,
Hoxa5, Tax1bp1, Gm43967, ENSMUSG00000108060, Ggct, Itprid1, Nt5c3, Vmn1r4, Ppm1k, Gprin3, E230016M11Rik, Gadd45a, Igkv4-53, Igkv12-40, Igkv3-7, Rpia, Fabp1, Sh2d6, Dqx1, Rtkn, Dguok, ENSMUSG00000108525, Anxa4, Gm44091, Gm45140,
Sec61a1, Kbtbd12, Vmn1r46, Gm44236, Xpc, Lsm3, Slc6a6, ENSMUSG00000088699, Setd5, Gt(ROSA)26Sor, Rpusd3, Creld1, Tmcc1, Marchf8, Gm44957, Rassf4, Hnrnpf, Gm43863, Bid, Usp18, Phc1, Apobec1, Gm5112, Clec4a1, 1700027F06Rik,
Grcc10, Rnu7, Ing4, Gm44597, Lpar5, Pzp2, ENSMUSG00000107946, 2310001H17Rik, Ybx3, Bcl2l14, Dusp16, Gpr19, 2810454H06Rik, Cdkn1b, Atf7ip, Gm44140, H4c16, Gm43969, H2aj, ENSMUSG00000105415, Wbp11, BC049715, Eps8, Pik3c2g, Aebp2,
Gm44013, C2cd5, Sox5os3, Gm43910, Stk38l, Ergic2, 4732416N19Rik, Sinhcaf, Gm5340, Rps9, Leng9, Kmt5c, Zfp524, Fiz1, Gm44973, Zfp865, Gm45069, Gm44587, Rps5, Gm17981, ENSMUSG00000108807, Ccdc61, Mypop, Opa3, ENSMUSG00000097266,
Ercc2, Trappc6a, Bloc1s3, Gemin7, Zfp428, Phldb3, Cic, Erich4, B9d2, Egln2, Coq8b, Numbl, ENSMUSG00000084974, Shkbp1, Sertad1, Prx, ENSMUSG00000087371, Akt2, Timm50, Plekhg2, Zfp36, Gm44710, Paf1, Med29, Gm6518,
Gm44699, Gm26604, Spint2, Zfp27, Mir7668, Tbcb, Polr2i, Sdhaf1, Hspb6, Proser3, Mir9769, Rbm42, Ffar3, Lsr, Fam187b, Gm12758, ENSMUSG00000086526, Cebpg, ENSMUSG00000108333, Rhpn2, Cep89, Faap24, Zfp619, Etfb, Etfbl,
Zfp175, Zfp719, Ctu1, ENSMUSG00000108783, Spib, Akt1s1, Tbc1d17, Mir707, Ap2a1, Gm15545, Prmt1, Rras, Nosip, Prrg2, Dbp, Sphk2, Rpl18, Sack1e, Spty2d1, Gm32031, Tjp1, Gm44752, Arrdc4, Chaserr, Gm45059,
Ticrr, Unc45a, Fes, Pde8a, Folh1, E230029C05Rik, Picalm, 2310010J17Rik, Gm45223, B3gnt6, ENSMUSG00000055446, Rps3, Snord15a, Rnf169, Pold3, Ppme1, C2cd3, Gm44571, Art5, Or52b4i, Trim5, Trim12a, Gm15133, Trim12c, Tmem41b,
Rnf141, Parva, Bmal1, ENSMUSG00000101755, Psma1, Coq7, Lyrm1, Prkcb, Il4ra, Ypel3, ENSMUSG00000055323, Ppp4c, Gm21984, Mylpf, Tbc1d10b, Dctpp1, ENSMUSG00000108760, Fus, Hmx2, Gm44546, Ppp2r2d, Mapk1ip1, Echs1, Bet1l, Ric8a,
Gm45785, Rassf7, Mir210, Gatd1, Mob2, Cdkn1c, Fadd, Tpcn2, Xab2, Pet100, Trappc5, Gm45231, Ccl25, Elavl1, Gm44961, Ing1, Coprs, ENSMUSG00000068631, Fbxo25, Cln8, Xkr5, 6820431F20Rik, Smim19, Slc20a2, Ap3m2,
ENSMUSG00000054822, Golga7, Gm45412, Tti2, Snord13, Gm45817, Lonrf1, Adam20, B430010I23Rik, Tlr3, Cenpu, Irf2, Wwc2, Spcs3, Gm10284, Gm25379, Clcn3, Anxa10, Apela, Gm45886, Nat2, Ints10, Zfp930, Zfp781a, Zfp964,
Zfp963, Atp13a1, Zfp866, Jund, ENSMUSG00000080058, Mpv17l2, Rpl18a, Bst2, Zfp961, Fam32a, ENSMUSG00000079011, Nr3c2, Tmem184c, Slc10a7, Rbmxl1, Gm8077, Anapc10, Abce1, Dcaf15, Gcdh, ENSMUSG00000118643, Hook2, Get3, Gm6658, Aktip,
Gm15889, Ccl17, Gm7418, Katnb1, Spmip8, Pdp2, Atp6v0d1, ENSMUSG00000104168, Agrp, Gm5914, Gfod2, Thap11, Cdh1, Mir7075, Nob1, Txnl4b, Dhx38, Phlpp2, Gm17344, Fcsk, Aars1, Glg1, Fa2h, Wdr59, Zfp1,
Bcar1, Cfdp1, Mon1b, Nudt7, Maf, Atmin, Gan, Gse1, Irf8, Zcchc14, Banp, Gm27011, Snai3, ENSMUSG00000065915, Ankrd11, 2810013P06Rik, Rpl13, ENSMUSG00000064450, 4732419C18Rik, Gm45866, Taf5l, Gm11168, Gm10720, Gm10719, Gm10717,
Gm10715, Kbtbd3, Aasdhppt, Birc3, Sesn3, ENSMUSG00000082564, Fbxl12, Ubl5, Pin1, Plppr2, Swsap1, Rp9, Gm10701, Vps26b, Ncapd3, ENSMUSG00000111673, Prdm10, 4930517E14Rik, Tmem45b, Tmem218, ENSMUSG00000111189, Gm16096, Pou2f3, Usp2, Nlrx1,
Gm48853, H2ax, ENSMUSG00000105072, Kmt2a, ENSMUSG00000110773, Tmprss4, Cadm1, Nxpe1-ps, Usp28, Bco2, Il18, Gm32742, Pou2af2, Exph5, Sh2d7, ENSMUSG00000087801, Imp3, Commd4, Csk, Arih1, Pkm, Gramd2a, ENSMUSG00000094201, Dennd4a, ENSMUSG00000095738,
ENSMUSG00000095892, Oaz2, Ciao2a, Usp3, Lactb, Tpm1, C2cd4b, Gm18587, Myo1e, Mindy2, Gm10642, Adam10, Gm47789, Fbxo9, Cilk1, ENSMUSG00000065037, C920006O11Rik, Tent5a, Gm25125, Ibtk, ENSMUSG00000103715, Slc25a36, Cldn18, Cdv3, Ackr4,
Acp3, Atp2c1, Glyctk, Tlr9, Cish, Gm17040, Nprl2, Cyb561d2, Sema3b, Gmppb, Dag1, Ndufaf3, ENSMUSG00000103103, Cdc25a, Ptpn23, Nradd, Oxsr1, Acaa1a, Csrnp1, ENSMUSG00000111639, Gm47064, Trak1, Gm26797, Tcaim, Limd1,
Ppp2r3d, Flicr, Ppp1r3f, Pim2, Atp6ap2, Enox2, Mmgt1, Rbmx, Mtm1, Mtmr1, F8a, Arhgap4, Mecp2, Amer1, Tasl2, Kantr, Mbtps2, Bmx, Fancb, Mospd2, Frmpd4, Eif2s3y
